Organism: Homo sapiens
Source: miEAA, NPInter mature

microRNAs (59):
- hsa-miR-940
- hsa-miR-1301-3p
- hsa-miR-559
- hsa-miR-373-3p
- hsa-miR-548h-5p
- hsa-miR-302d-3p
- hsa-miR-548d-3p
- hsa-miR-548b-3p
- hsa-miR-613
- hsa-miR-302b-3p
- hsa-miR-548i
- hsa-miR-548j-5p
- hsa-miR-3167
- hsa-miR-1827
- hsa-miR-302f
- hsa-miR-486-3p
- hsa-miR-648
- hsa-miR-340-3p
- hsa-miR-3174
- hsa-miR-137-3p
- hsa-miR-944
- hsa-miR-3182
- hsa-miR-548w
- hsa-miR-1257
- hsa-miR-548n
- hsa-miR-921
- hsa-miR-618
- hsa-miR-644a
- hsa-miR-302a-3p
- hsa-miR-590-3p
- hsa-miR-302c-3p
- hsa-miR-3140-3p
- hsa-miR-574-3p
- hsa-miR-890
- hsa-miR-571
- hsa-miR-3121-3p
- hsa-miR-1246
- hsa-miR-876-3p
- hsa-miR-376a-5p
- hsa-miR-21-3p
- hsa-miR-3163
- hsa-miR-548a-5p
- hsa-miR-3143
- hsa-miR-577
- hsa-miR-206
- hsa-miR-885-3p
- hsa-miR-183-3p
- hsa-miR-449c-3p
- hsa-miR-646
- hsa-miR-645
- hsa-miR-34b-3p
- hsa-miR-27b-3p
- hsa-miR-708-3p
- hsa-miR-126-3p
- hsa-miR-1-3p
- hsa-miR-127-3p
- hsa-miR-142-3p
- hsa-miR-656-3p
- hsa-miR-548c-3p

microRNA set: HS3ST3B1
